Organism: Mus musculus
Source: Enrichr library Allen Brain Atlas
Set type: genes expressed above or below the brain average in a brain structure
Resource: http://www.brain-map.org/

Up-regulated or higher (301):
Acer3, Adh7, Adora2a, Aif1l, Aldh1l2, Alk, Ankmy1, Ap2m1, Appbp2, Aqp2, Arf6, Arl6, Armc7, Aspn, Atg4a, Atp6v1e2, Avp, Bloc1s1, Boll, Bpifb1, C10ORF10, C19ORF47, C6ORF165, C6ORF211, C9ORF171,
Cav1, Cbx5, Ccdc182, Ccdc77, Cckar, Ccnb1, Ccrl2, Cd200r1, Cd274, Cd8b1, Cdc73, Cdk15, Cdk20, Cdk4, Cdo1, Cenpt, Cga, Cgn, Chad, Cldn8, Cldnd2, Cln3, Cmtm7, Cnnm3, Col11a2,
Col9a1, Col9a2, Cox15, Cplx4, Crip1, Scp2, Ctnnal1, Ctss, Cuzd1, Cxcl13, CYP2F1, Dcaf17, Dcbld1, Dcdc2a, Dcxr, Ddah1, Dek, Dennd10, Dera, Dhcr7, Dlx6, Dpep3, Drc11, Drd3, Drd5,
Duoxa1, E2f2, Eaf2, Ebf4, Edn1, Eefsec, Efhc1, Egln2, Eif2b4, Eif4a3, Elfn1, Eno4, Enox2, Eppin, Eps8l1, Epx, Erlin2, Ern1, Exoc6, Eya2, Ezr, Fabp1, Fabp4, Fbxo8, Fcgr2b,
Fgd6, Fis1, Fkbp3, FLJ22184, Foxl1, Foxm1, Fstl5, G3bp1, Gbx1, Gfra3, Gmnn, Gnai3, Gnmt, Gpr62, Gpx7, Gsta3, Gtf2a2, Gtf3c5, Guca2a, Hand1, Haus4, Hfm1, Hhipl1, Hnmt, Hspb8,
Htr3b, Iapp, Idh1, Igbp1, Igf2bp3, Ikzf1, Il2rg, Inpp5f, Insyn2a, Islr, Isoc1, Itga2, Itgal, Kif18a, Sco1, Klhl5, Klk10, Lamb2, Lamb3, Lancl3, Lap3, Lck, Lhx6, Lmbr1l, Lmo1,
Lrrc25, Lrrc55, Lrrc58, Magt1, Mb, Megf11, Mep1a, Mettl14, Mettl22, Mfng, Mia2, Mical2, Mmgt1, Mn1, Morn3, Mrps18b, Mvk, Mypn, Nanos1, Ndufv2, Negr1, Nfkbiz, Ngfr, Nipsnap3a, Nme3,
Nphp1, Nr1i3, Nr2f2, Ntrk1, Ntsr1, Nudcd2, Nuf2, Nupr1, Ocm, Oxt, Pabpc4, Padi4, Pafah2, Pan3, Papolb, Pbld1, Pde10a, Pdgfrl, Pdia2, Pgd, Pglyrp1, Phf12, Pik3c2a, Pirt, Pld2,
Plekha1, Pmel, Pold1, Postn, Pou2af1, Ppwd1, Prelid3b, Prss46, Psapl1, Ptf1a, Ptpn13, Qpct, Rab3b, Rad17, Rad54l2, Ralgps2, Rassf7, Rbpms, Reep5, Retreg1, Rfc3, Rhebl1, Ric8b, Riok2, Rmi1,
Rnf151, Rpl18a, Rubcnl, Rwdd2b, Ryr3, Sbno2, Scrib, Sertad4, Sfxn1, Slamf9, Slc15a2, Slc18a3, Rfc1, Slc1a5, Slc1a7, SLC22A24, Slc25a30, Slc25a32, Slc28a3, Slc39a2, Slc44a4, Slc4a11, Slc5a2, Slc6a1, Slc6a15,
Slco4c1, Slpi, Smc5, Smpd2, Snx20, Sox21, Spata9, Spryd4, Sstr1, Stab1, Stambpl1, Stmn3, Styxl1, Susd5, Sycn, Syde2, Sytl5, Tacr1, Tacr3, Tap2, Tasp1, Tbc1d16, Tcf21, Tmed1, Tmem125,
Tmem186, Tmem213, Tmem239, Tmem65, Tnfrsf17, Tnni1, Trappc2l, Trim21, Trim26, Tssk4, Ttc29, Twsg1, Ube2l6, Ube3d, Ufsp1, Ung, Vwa1, Vwc2l, Wdhd1, Wdpcp, Yrdc, Zdhhc4, Zfp354a, Zfp42, Zfp598,
Zxdc

Down-regulated or lower (300):
Grp, A4galt, Acadm, Acsl1, Adam17, Adam30, Adamts2, Adamtsl2, Adgrv1, Ahdc1, Aifm3, Ak4, Akr7a5, Ankrd35, Anxa11, Apcs, Apoa5, Arhgap42, Asb5, Atp4a, Atp6v1g2, B3gat2, Bbs1, Best1, Brdt,
C12ORF65, C12ORF71, C14ORF166, C17ORF98, C2ORF57, C2ORF72, C4ORF33, C5ORF63, C9ORF40, Cables1, Cbln3, Ccdc138, Ccdc90b, Ccnj, Ccnl1, Cd14, Cd63, Cdk5rap2, Ceacam20, Cep72, Chm, Cimap1d, Cldn9, CLEC18B, CMTM2,
Cnst, Col27a1, Col5a3, Coq4, Cort, Crim1, Csgalnact1, Ctla4, Cxcr4, CXORF65, Cyp17a1, CYP2C18, CYP2C9, Cyp7a1, Dand5, Dmxl1, Dnali1, Dnase1l1, Dpm2, Dpp4, Dsp, Dus4l, Dydc2, Dynlt5, Eml1,
Ercc6l, Erg, Exosc4, Exph5, F2r, Fam107a, Fam174a, Fam234a, Fam81b, Fap, Fbxl17, Fgf13, Fgf16, Folr1, Foxc1, Ftmt, Gfral, Ghdc, Gls, Glud1, Gng10, Gpam, Gpr179, Gpr183, Gprc6a,
Hao2, Hdac7, Heatr5a, Hecw1, Hexim2, Hmgcl, Hus1b, Icmt, Ifngr1, Ift122, Ift46, Igf1, Igfbp5, Il36a, INS, Ints11, Itch, Jak3, Jund, Katnb1, Kcnh7, Kcnj13, Kcnj3, Kctd3, Kdm4c,
KIAA0391, KIAA1614, Kif21b, Kl, Klhl14, Klhl34, Klrb1, Krt6b, Laptm4a, Lcp2, Lig3, LOC100506944, LOC102723899, Lrrc36, Lsm14b, Mageh1, Mapk15, Marco, Mars2, Matn3, Mavs, Mc3r, Mex3a, Mfsd12, Mfsd2a,
Micall1, Mitd1, Mocs3, Mthfsd, Mxd1, Naaladl2, Nap1l3, Nat8b-ps, Nbeal2, Ncapg, Ndufaf2, Neb, Nkain2, Npvf, Nrk, Nrn1, Nsun6, Ntrk3, Nudt14, Nup133, Nup153, Nup210, Oasl2, Oit3, Or52d1,
Or6n1, Orai2, Ostn, Pcnx3, Pgc, Pias3, Pid1, Pigh, Pigp, Pla2g7, Plxdc1, Pnma5, Polr2a, Prdm5, Prdm6, Prlr, Prodh2, Prpf40b, Psd4, Psme3, Psme3ip1, Ptchd3, Ptprm, Pus7l, Rab33b,
Rab3d, Rabgap1, Ramp2, Rhbdf1, Rhof, Rhoj, Rhpn1, Rims4, Ring1, Rnf222, Rpp40, Rrad, Rtf1, S100a4, Scarb1, Scgb3a1, Scml4, Scrt2, Sdcbp, Sec24b, Selenon, Serpinb12, Setdb1, Setx, Slc11a1,
Slc12a4, Slc16a9, Slc1a2, Slc22a15, Slc22a4, Slc2a2, Slc35f4, Nat2, Slc38a12, Slc46a2, Slc5a8, Slc67a1, Slc7a13, Slc7a7, SLCO6A1, Slf1, Smoc2, Snn, Snrnp35, Snx30, Sox5, Spag16, Sprr1a, Srsf11, Ss18,
Ssbp3, Syce1, Tas2r142-ps5, Tbc1d1, Tbx22, Tc2n, Terf2, Tfam, Tgif2lx1, Thy1, Tle6, Tmc3, Tmem150c, Tmem237, Tmprss11e, Tnfsf14, Trim3, Trim8, Tubd1, Txndc2, Tyw2, Ube2e1, Ubxn11, Ulbp1, Upf2,
Uqcr11, Utp3, Vax2, Veph1, Vgll1, Vipr2, Vit, Washc4, Xkr8, Xrra1, Yars2, Ypel1, Zbtb4, Zc3h12a, Zcchc17, Zcchc3, Zdhhc16, Zdhhc21, Zfp846, ZNF395, ZNF469, ZNF519, ZNF567, ZNF595, Zswim7

Set: Magnocellular nucleus
